MEDETOMIDINE
Homo sapiens, DGIdb

Targets (6):
- ADRA1A (adrenoceptor alpha 1A): TTD
- ADRA1B (adrenoceptor alpha 1B): TTD
- ADRA1D (adrenoceptor alpha 1D): TTD
- ADRA2A (adrenoceptor alpha 2A): TTD
- ADRA2B (adrenoceptor alpha 2B): TTD
- ADRA2C (adrenoceptor alpha 2C): TTD
